Organism: Homo sapiens
Source: DSigDB
Evidence: ChEMBL activity

Targets (3):
- LGALS3 (galectin 3)
- LGALS8 (galectin 8)
- LGALS9 (galectin 9)

Compound: lactose
